Organism: Homo sapiens
Source: Harmonizome dataset Reactome Pathways 2024
Set type: pathway
Association: protein-pathway associations from curated pathways
Measurement: association by literature curation

Genes (26):
ALPI DDI2 SLC2A2 PNLIPRP2 CEL AMY2A CLPS PNLIPRP3 GUCA2A GUCY2C PNLIP SLC5A1 CHIT1 MGAM PNLIPRP1 LIPF NPC1L1 TREH SLC2A5 GUCA2B SI AMY2B CHIA AMY1A LCT
PIR

Gene list: Digestion and absorption
Link: https://reactome.org/PathwayBrowser/#/R-HSA-8963743
